# lethal congenital contracture syndrome 10

Organism: Xenopus laevis
Source: Alliance of Genome Resources disease annotations
Evidence codes: IEA electronic annotation

A lethal congenital contracture syndrome characterized by fetal akinesia, multiple contractures, shortening of upper and lower limbs, and narrow chest and thorax that has material basis in homozygous mutation in the NEK9 gene on chromosome 14q24.

Associated genes (1):
- nek9.L (NIMA-related kinase 9 L homeolog): implicated via orthology, IEA based on NEK9 (Hsa)

Identifier: DOID:0061266
Synonyms: LCCS10; NEK9-RELATED LETHAL SKELETAL DYSPLASIA
Parent terms: is a lethal congenital contracture syndrome
